response to transforming growth factor beta (GO:0071559)
Rattus norvegicus, miEAA, GO Annotations indirect mature

microRNAs (6):
- rno-miR-124-3p
- rno-miR-133a-5p
- rno-miR-146a-5p
- rno-miR-208a-3p
- rno-miR-29a-3p
- rno-miR-29b-3p
